# SLC30A1

Organism: Homo sapiens
Source: Enrichr library BioPlex 2017
Set type: proteins that physically interact with the named protein or belong to its complex
Resource: http://bioplex.hms.harvard.edu/

Genes (15):
ADGRG5 CD83 CHRNA9 CSGALNACT1 CSGALNACT2 DIRAS3 ENTREP3 GALNT6 IL17RB IL20RA LGALS3 LGALS8 PTGIR PTH1R STS
